# PMC4478584-elife06907s002.xlsx-SKCM BRAF-Unnamed 8 BRAF

Organism: Homo sapiens
Source: Enrichr library Rummagene kinases
Set type: gene sets mined from supplementary tables of open-access papers
Resource: https://rummagene.com/

Genes (122):
ZNF606, PROX1, ZCCHC14, SHB, CSH2, PSG3, LRRC52, PSG8, PSD3, GH1, CSMD2, SLC27A2, OR13F1, SIN3B, SPTLC3, NUP210, PRRC2B, ERN1, ZNF623, MEOX1, SSH2, KCNT2, PTGFR, KLHL6, KCNN3,
NFATC4, RASGRP1, PKHD1L1, VIPR2, FAM13A, MST1R, ZAN, NF1, ADAMTSL1, HDAC5, KIT, RCSD1, EGFL6, UGT1A10, SPPL2C, USP34, UGT1A8, UGT1A7, NRAS, L3MBTL4, HEATR4, ADAMTS19, GH2, CHRNA3, IARS2,
CLEC14A, DICER1, NLRP7, TXK, VPS13C, RESF1, PSG1, SALL1, WIPF1, PPARGC1A, ABCB11, E2F1, PCSK5, XDH, CEACAM5, ADAMTS12, MAPK8IP3, TSC22D2, SBF1, NISCH, GLRB, CRB1, CEACAM1, LRRIQ4, PSG7,
UGT1A9, MYO16, PAPPA, PLEKHM3, A1CF, SGPP2, NLRP2, LGSN, SPTBN4, PPP2R2C, MAGEC2, PSG6, DUOX2, CEACAM7, CSH1, VCPIP1, PSG9, FAM184A, PHLPP2, PCNX2, LRIG1, PDZRN3, UBN1, ST6GALNAC3, ZBBX,
SELE, EPHB1, COL5A3, SFI1, COBL, STAB2, CMYA5, ISM2, NPTX1, TLR4, PSG4, CTNND2, LRTM1, QRICH2, ASB5, ST7, CSHL1, TSPEAR, DHX34, MTRR, IQCN, CEACAM6

Study: PMC4478584
